Organism: Mus musculus
Source: miEAA, GO Annotations mature

microRNAs (1):
- mmu-miR-379-5p

microRNA set: response to insulin (GO:0032868)
